# ATF3 (activating transcription factor 3)

Organism: Homo sapiens
Source: ChEA3, ARCHS4 co-expression library
Content: the 300 genes whose expression follows the factor's most closely across public RNA-seq samples

Co-expressed genes (300):
FOSB, CSRNP1, NR4A1, JUN, SOCS3, TRIB1, PPP1R15A, ZFP36, CSF1, PLAUR, GADD45B, ZC3H12A, ICAM1, LILRB4, CEBPD, KLF6, CD68, IL1RN, HBEGF, CD83, TM4SF19, GM2A, CEBPB, DUSP5, NFKBIZ,
SLC15A3, PIM3, FOS, SERTAD1, SGK1, DUSP1, KLF4, NR4A3, PFKFB3, CD274, MSR1, NFKBIA, ETS2, SLC25A25, EGR2, AMPD3, IER2, IER5, RAB20, RHOB, FOSL2, SLAMF7, EMILIN2, JUNB, LHFPL2,
FNIP2, CXCL16, SPHK1, DCSTAMP, MAFB, IER3, DRAM1, BTG2, SPSB1, CCR5, IRAK2, SRC, PSAP, C1QA, CCL2, CREG1, GEM, UBC, CTSB, CTSZ, ADM, C1QC, RNF19B, TIPARP, CTSL,
CXCL2, KLF10, CAPG, CCL3, DNAJB1, HSPA1A, HSPA1B, CCN1, MMP19, GPR84, TICAM1, RAB7B, PLA2G7, SOD2, NR1H3, PER1, GRN, SLC28A3, INSIG1, CDKN1A, LGMN, OLR1, SPP1, BHLHE40, NPC2,
IL1B, BAG3, NFKB2, ACOD1, CHI3L1, PTGS2, TNF, GBP1, ACP5, TREM2, IFRD1, CTSH, FCGRT, GADD45A, SQSTM1, NFKBIE, MSC, IFI30, TMEM51, ITPKC, FTL, SERPING1, MS4A7, EMP1, TRAF1,
IL27, BCL3, ARID5A, DOT1L, NIPAL4, CD86, IFNGR2, NINJ1, EGR3, JUND, SQOR, RND1, OCSTAMP, HMOX1, GADD45G, HSD3B7, CLDN23, BCL6, TNIP3, DDIT3, MAP3K8, HEXB, PPP1R15B, CCL3L3, TRIP10,
RELB, FLVCR2, RNASE1, ANXA4, PNRC1, MAN2B1, CYP27A1, PLK3, FOLR2, LACTB, SIGLEC1, FAM20C, MAP2K3, HSPA6, LILRB1, P2RX4, PLEK, ATP13A3, RSAD2, BRI3, CTSD, MCL1, GPNMB, ABL2, RRAD,
MS4A4A, TYROBP, SLC43A2, CCR1, TRPV6, HLX, MGAT1, NEU1, IL15RA, SNX9, NFIL3, NR4A2, RASL11A, PI4K2A, GNS, CD84, METRNL, C3AR1, CD40, ELF3, STX4, SRXN1, LONRF3, NPL, MMP9,
VSIG4, HSPB8, C1QB, SLC31A2, CXCL3, SNX10, BCL2A1, PPIF, FCER1G, C5AR1, MAFG, PXDC1, EGR1, CLCF1, THBD, TNFSF9, TFEC, HLA-DRB1, B3GNT5, USP12, NFE2L2, TM4SF19-DYNLT2B, TNIP1, TOM1, GLA,
SLC3A2, PLD3, PPARD, PILRA, ZFAND5, LDLR, RBM47, PNP, CHIT1, IFIH1, FUCA1, IL6, NCOA7, GAA, NPC1, KCNN4, ARC, CD163, UPP1, CLEC5A, ARHGAP31, FTH1, CYFIP1, RGL1, DYRK3,
ZFP36L1, TMBIM1, ASAH1, LAMP1, HAVCR2, FPR3, P2RX7, LIPA, LY86, TNFSF15, LGALS9, CSF1R, ABTB2, ITPRIP, TBC1D8, APOE, ZNFX1, OTUD1, CCRL2, CFTR, LILRB5, CCL4, PLSCR1, CXCL8, MAFK,
ATP6V0D2, IGSF6, GCH1, SGPP2, ADAP2, ABCD1, SLC49A3, SLCO2B1, MFSD2A, EIF1, FBP1, RIPK2, PTPRE, PLEKHO2, SLC11A1, TLR2, SIK1, ITGAX, RCAN1, TPRA1, GPX1, PPP1R10, ANXA5, CCL7, CLUHP8
